steroid receptor RNA activator RNA binding (GO:0002153)
Homo sapiens, miEAA, GO Annotations indirect mature

microRNAs (5):
- hsa-let-7b-5p
- hsa-miR-124-3p
- hsa-miR-98-5p
- hsa-miR-218-5p
- hsa-miR-193b-3p
